lacrimoauriculodentodigital syndrome 1
Xenopus laevis, Alliance of Genome Resources disease annotations

A syndrome that has material basis in heterozygous mutation in the tyrosine kinase domain of the FGFR2 gene on chromosome 10q26 and that is characterized by autosomal dominant inheritance of abnormalities affecting the lacrimal and salivary glands and ducts, ears, teeth and fingers and toes.

Identifier: DOID:0050331
Synonyms: Lacrimo-auriculo-dento-digital syndrome 1; LADD1; LADD Syndrome 1
Parent terms: is a autosomal dominant disease; is a LADD syndrome
Evidence codes: IEA electronic annotation

Associated genes (2):
- fgfr2.S (fibroblast growth factor receptor 2 S homeolog): implicated via orthology, IEA based on FGFR2 (Hsa)
- fgfr2.L (fibroblast growth factor receptor 2 L homeolog): implicated via orthology, IEA based on FGFR2 (Hsa)
